# TMC3-AS1

Organism: Homo sapiens
Source: Enrichr library lncHUB lncRNA Co-Expression
Set type: genes whose expression correlates most with the named gene across public RNA-seq samples
Resource: https://amp.pharm.mssm.edu/lnchub/

Genes (100):
- C8A (complement C8 alpha chain)
- RTP3 (receptor transporter protein 3)
- F13B (coagulation factor XIII B chain)
- HSD17B6 (hydroxysteroid 17-beta dehydrogenase 6)
- F7 (coagulation factor VII)
- C4BPB (complement component 4 binding protein beta)
- CPN2 (carboxypeptidase N subunit 2)
- BDH1 (3-hydroxybutyrate dehydrogenase 1)
- BTD (biotinidase)
- TEX56P (testis expressed 56, pseudogene)
- HYKK (hydroxylysine kinase)
- SPR (sepiapterin reductase)
- ZNF511-PRAP1 (ZNF511-PRAP1 readthrough)
- HAO1 (hydroxyacid oxidase 1)
- IL27 (interleukin 27)
- CFHR2 (complement factor H related 2)
- DDT (D-dopachrome tautomerase)
- IGSF8 (immunoglobulin superfamily member 8)
- IFRD2 (interferon related developmental regulator 2)
- ASGR1 (asialoglycoprotein receptor 1)
- NR1I2 (nuclear receptor subfamily 1 group I member 2)
- GSTZ1 (glutathione S-transferase zeta 1)
- ATOX1 (antioxidant 1 copper chaperone)
- TTC38 (tetratricopeptide repeat domain 38)
- CYP27A1 (cytochrome P450 family 27 subfamily A member 1)
- MON1A (MON1 vesicular trafficking associated A)
- ERICH6B (glutamate rich 6B)
- TKFC (triokinase and FMN cyclase)
- F12 (coagulation factor XII)
- SERPINA10 (serpin family A member 10)
- CLDN14 (claudin 14)
- FAH (fumarylacetoacetate hydrolase)
- CPN1 (carboxypeptidase N subunit 1)
- MCEE (methylmalonyl-CoA epimerase)
- ALG1 (ALG1 chitobiosyldiphosphodolichol beta-mannosyltransferase)
- GLRX2 (glutaredoxin 2)
- APOH (apolipoprotein H)
- TMC3 (transmembrane channel like 3)
- OXSM (3-oxoacyl-ACP synthase, mitochondrial)
- CHCHD6 (coiled-coil-helix-coiled-coil-helix domain containing 6)
- LBX2 (ladybird homeobox 2)
- PCK2 (phosphoenolpyruvate carboxykinase 2, mitochondrial)
- ALG14 (ALG14 UDP-N-acetylglucosaminyltransferase subunit)
- MTHFS (methenyltetrahydrofolate synthetase)
- FH (fumarate hydratase)
- ANG (angiogenin)
- PKLR (pyruvate kinase L/R)
- ADH4 (alcohol dehydrogenase 4 (class II), pi polypeptide)
- SLC25A13 (solute carrier family 25 member 13)
- GMPPA (GDP-mannose pyrophosphorylase A)
- HACL1 (2-hydroxyacyl-CoA lyase 1)
- MIP (major intrinsic protein of lens fiber)
- CYP8B1 (cytochrome P450 family 8 subfamily B member 1)
- PSEN2 (presenilin 2)
- ACOX2 (acyl-CoA oxidase 2)
- ITIH1 (inter-alpha-trypsin inhibitor heavy chain 1)
- A1BG (alpha-1-B glycoprotein)
- MASP2 (MBL associated serine protease 2)
- SLC25A15 (solute carrier family 25 member 15)
- XYLB (xylulokinase)
- PCYT2 (phosphate cytidylyltransferase 2, ethanolamine)
- ST20-MTHFS (ST20-MTHFS readthrough)
- CYB561D2 (cytochrome b561 family member D2)
- HPX (hemopexin)
- SDF2L1 (stromal cell derived factor 2 like 1)
- TLNRD1 (talin rod domain containing 1)
- GJB1 (gap junction protein beta 1)
- ADH6 (alcohol dehydrogenase 6 (class V))
- RABEPK (Rab9 effector protein with kelch motifs)
- CPB2 (carboxypeptidase B2)
- SLC27A5 (solute carrier family 27 member 5)
- GCAT (glycine C-acetyltransferase)
- NR1I3 (nuclear receptor subfamily 1 group I member 3)
- TTPA (alpha tocopherol transfer protein)
- SERPINC1 (serpin family C member 1)
- TMEM177 (transmembrane protein 177)
- APOC4 (apolipoprotein C4)
- ABCG8 (ATP binding cassette subfamily G member 8)
- PNPLA3 (patatin like domain 3, 1-acylglycerol-3-phosphate O-acyltransferase)
- SND1 (staphylococcal nuclease and tudor domain containing 1)
- ETV2 (ETS variant transcription factor 2)
- FKBP11 (FKBP prolyl isomerase 11)
- SLC43A1 (solute carrier family 43 member 1)
- AGXT (alanine--glyoxylate aminotransferase)
- COQ6 (coenzyme Q6, monooxygenase)
- ADH1A (alcohol dehydrogenase 1A (class I), alpha polypeptide)
- SARDH (sarcosine dehydrogenase)
- GMPPB (GDP-mannose pyrophosphorylase B)
- MAT1A (methionine adenosyltransferase 1A)
- PROC (protein C, inactivator of coagulation factors Va and VIIIa)
- GLYCTK (glycerate kinase)
- DDTL (D-dopachrome tautomerase like)
- REEP6 (receptor accessory protein 6)
- AQP11 (aquaporin 11)
- DCXR (dicarbonyl and L-xylulose reductase)
- GALK1 (galactokinase 1)
- PREB (prolactin regulatory element binding)
- SLC25A20 (solute carrier family 25 member 20)
- ABCG5 (ATP binding cassette subfamily G member 5)
- GCDH (glutaryl-CoA dehydrogenase)
